fat cell differentiation
Macaca mulatta, Gene Ontology annotations

The process in which a relatively unspecialized cell acquires specialized features of an adipocyte, an animal connective tissue cell specialized for the synthesis and storage of fat.

Identifier: GO:0045444
Synonyms: adipocyte cell differentiation; adipocyte differentiation; adipose cell differentiation
Parent terms: is a cell differentiation
Child terms with annotated genes: white fat cell differentiation (9); brown fat cell differentiation (9); beige fat cell differentiation (1)
Aspect: biological process
Evidence codes: IBA biological aspect of ancestor; IEA electronic annotation; ISS sequence or structural similarity

Genes annotated directly (4):
- HMGA2 (high mobility group AT-hook 2): involved in, ISS
- TMEM120B (transmembrane protein 120B): involved in, IBA; IEA
- FITM1 (fat storage inducing transmembrane protein 1): involved in, IBA; IEA
- RETN (resistin): involved in, IBA

Genes annotated directly: involved in, IEA (39):
- EGR2 (early growth response 2)
- MKKS (MKKS centrosomal shuttling protein)
- ZFPM2 (zinc finger protein, FOG family member 2)
- ALOXE3 (arachidonate lipoxygenase 3)
- TCF7L2 (transcription factor 7 like 2)
- KLF4 (KLF transcription factor 4)
- FITM2 (fat storage inducing transmembrane protein 2)
- CLIP3 (CAP-Gly domain containing linker protein 3)
- SDF4 (stromal cell derived factor 4)
- PIAS1 (protein inhibitor of activated STAT 1)
- GATA2 (GATA binding protein 2)
- CNTN2 (contactin 2)
- TRIM32 (tripartite motif containing 32)
- GDF10 (growth differentiation factor 10)
- OSBPL11 (oxysterol binding protein like 11)
- ATF5 (activating transcription factor 5)
- EP300 (E1A binding protein p300)
- PSMB8 (proteasome 20S subunit beta 8)
- GLIS1 (GLIS family zinc finger 1)
- PLCB1 (phospholipase C beta 1)
- TFAP2B (transcription factor AP-2 beta)
- NR4A1 (nuclear receptor subfamily 4 group A member 1)
- TLE3 (TLE family member 3, transcriptional corepressor)
- ADIG (adipogenin)
- BBS9 (Bardet-Biedl syndrome 9)
- TTC8 (tetratricopeptide repeat domain 8)
- SENP2 (SUMO specific peptidase 2)
- ZBTB7A (zinc finger and BTB domain containing 7A)
- SMAD6 (SMAD family member 6)
- BBS2 (Bardet-Biedl syndrome 2)
- FFAR4 (free fatty acid receptor 4)
- NR4A3 (nuclear receptor subfamily 4 group A member 3)
- NR4A2 (nuclear receptor subfamily 4 group A member 2)
- BBS4 (Bardet-Biedl syndrome 4)
- INHBB (inhibin subunit beta B)
- FFAR2 (free fatty acid receptor 2)
- STEAP4 (STEAP4 metalloreductase)
- OSBPL8 (oxysterol binding protein like 8)
- C1QTNF3 (C1q and TNF related 3)

Further genes annotated to more specific terms (12):
- PTGS2 (prostaglandin-endoperoxide synthase 2)
- PPARG (peroxisome proliferator activated receptor gamma)
- SIRT1 (sirtuin 1)
- NPR2 (natriuretic peptide receptor 2)
- ADIPOQ (adiponectin, C1Q and collagen domain containing)
- ATF2 (activating transcription factor 2)
- SLC39A13 (solute carrier family 39 member 13)
- ZNF423 (zinc finger protein 423)
- ZNF516 (zinc finger protein 516)
- CEBPB (CCAAT enhancer binding protein beta)
- CTBP2 (C-terminal binding protein 2)
- SACK1A (scaffolding CK1 anchoring protein A)
